# mmu-miR-99b-3p

Organism: Mus musculus
Source: DIANA-TarBase v9

Targets supported by HITS-CLIP (103):
Fnbp1l, Tpm1, Foxo3, Slc61a1, Scamp1, Bltp2, Trrap, Pdcd6, Tmtc3, Cbl, Snd1, Slc4a7, Chd3, Slc38a2, Sptbn1, Ppp6c, Fzd7, Xpo6, Zmat3, Kmt2d, Abce1, Arhgef7, Cldnd1, Hcls1, Spi1,
Cpd, Dnajb14, Larp4b, Ep300, Rreb1, Dync1h1, Adnp2, Pou2f2, Ino80d, Nfe2l2, Riok3, Ep400, Atp2a2, Ppt1, Incenp, Papola, Qki, Csf1r, Srcap, Keap1, mt-Co1, Slc39a10, Mef2a, Pdlim5, Timp2,
Inppl1, Ago2, Patl1, Abl2, Fsd1l, Larp1, Nsd1, Tet3, Srsf3, Nf1, Colgalt1, Wdfy3, Midn, Sh3bp5, Myadm, Eea1, Acbd5, Cd84, Brd2, Spaca6, Ddx5, Ddx17, Gsk3a, Chd1, Thoc2,
Atxn1l, Arap1, Ch25h, Rsbn1l, Klhl11, Erbin, Arhgap10, Jmjd1c, Enpp4, Mideas, N4bp1, Arl4c, Lrrk1, Usp48, Adamts6, Spart, Xpr1, Cacna1a, Zfp367, Map2k3, Unc93b1, Mbnl1, Taok1, Mef2d, Tln1,
Sirpa, Plec, Slc20a1

Targets supported by qCLASH (2):
Cop1, Sqstm1
